Organism: Homo sapiens
Source: Harmonizome dataset TargetScan Predicted Conserved microRNA Targets
Set type: microRNA
Association: target gene-microRNA associations predicted using conserved miRNA seed sequences
Measurement: association by computational motif search

Genes (156):
PPIA, RBBP6, UVRAG, DPP3, ST3GAL6, PRELID3B, FAT1, CADM4, GLS2, LRRTM4, LMX1A, GSK3B, GABARAP, COL4A4, YWHAE, SLC12A1, CWC25, IL20, RDX, GNAI3, PHYHIP, CEBPA, EHD1, UBTF, DIP2C,
GOT2, HOOK3, TATDN3, RNF2, PTPRD, LRRC4, SENP1, POU4F1, TOX4, ADCYAP1R1, OLFM3, LOXL3, USP14, NR3C1, NAALADL1, KSR1, NSUN5, GRIA1, VAMP1, SYP, BTG1, NRK, SYNGAP1, DPP9, SMPD3,
TFE3, SBF2, HTRA2, RCC2, CALM1, ARID1A, MDGA2, ACTC1, MRPL42, TTC39C, BLTP3A, GPD1L, NUAK1, ACTN4, MEIS1, BRPF3, ABI2, TRPS1, INSM2, CREB5, NEXMIF, ACVR1, MARK2, GDE1, DNAJB3P,
MAPK1IP1L, JOSD1, CUL4B, CEP85L, ZXDC, MOSPD2, VGLL3, ALDH1B1, FOXP4, GOT1, SLC14A1, ATP2C1, CTPS2, NTN1, KPNA3, SYT6, DDX39B, TSHZ2, MYH10, MAP2K4, PCBP2, ARRB1, SEMA6B, ANTXR2, TAPT1,
TP53INP2, UBE2Q1, STIM1, REPS2, LTBP2, ETV6, RBBP4, TBC1D8B, GRIK2, MTMR3, MTUS2, PSMF1, XKR6, AGO1, TULP4, SPEG, VPS39, ELK1, ELFN2, MYLK2, IPPK, CALML4, DCUN1D4, IGLON5, C1orf21,
KPNA6, BBC3, CLIP3, ORC4, ATP2A2, ANKRD52, CAPN6, ALAD, ARL3, PHLDA1, KLHDC10, ANKIB1, QSER1, REEP3, ZNF618, PSD2, ZMIZ1, ILDR2, DLG2, TAOK1, ZNF740, QKI, SEMA5A, SRRM4, ARID2,
VTI1A, ATF7, FRMPD4, KSR2, RNF44, TRABD2B

Gene list: hsa-miR-876-3p
Link: http://www.targetscan.org/cgi-bin/targetscan/vert_70/targetscan.cgi?mirg=hsa-miR-876-3p
